Organism: Homo sapiens
Source: Harmonizome dataset GO Biological Process Annotations 2023
Set type: biological process
Association: gene-biological process associations from curated gene annotations
Measurement: association by literature curation

Genes (12):
- PPARG (peroxisome proliferator activated receptor gamma)
- SAR1B (secretion associated Ras related GTPase 1B)
- UNC119 (unc-119 lipid binding chaperone)
- APOB (apolipoprotein B)
- VMP1 (vacuole membrane protein 1)
- MIA3 (MIA SH3 domain ER export factor 3)
- SURF4 (surfeit 4)
- CD36 (CD36 molecule (CD36 blood group))
- PRKCB (protein kinase C beta)
- ZDHHC17 (zDHHC palmitoyltransferase 17)
- UNC119B (unc-119 lipid binding chaperone B)
- LRP1 (LDL receptor related protein 1)

Set: lipoprotein transport
The directed movement of any conjugated, water-soluble protein in which the nonprotein group consists of a lipid or lipids, into, out of or within a cell, or between cells, by means of some agent such as a transporter or pore. (Gene Ontology, GO_0042953)
Link: http://amigo.geneontology.org/amigo/term/GO_0042953
